Organism: Mus musculus
Source: Mouse Genome Informatics, Mammalian Phenotype annotations of single-gene genotypes

Genes whose perturbation gives this phenotype (15):
- Scr (scruffy): Scr/Scr
- Egfr (epidermal growth factor receptor): Egfr<tm1Mag>/Egfr<tm1Mag> PMID:7618084
- Atp7a (ATPase, copper transporting, alpha polypeptide): Atp7a<Mo-to>/Atp7a<+>; Atp7a<Mo-8J>/Y; Atp7a<Mo-8J>/Atp7a<+>; 1 more
- Cal8: Cal8/Cal8<+>
- Cux1 (cut-like homeobox 1): Cux1<tm1Rhsc>/Cux1<tm1Rhsc> PMID:11739170
- Hr (Hr, lysine demethylase and nuclear receptor corepressor): Hr<Hp>/Hr<Hp> PMID:19513791; Hr<Hp>/Hr<+> PMID:19513791
- Wc (waved coat): Wc/Wc<+>
- Foxn1 (forkhead box N1): Foxn1<nu>/Foxn1<nu> PMID:5980117
- ro (rough): ro/ro
- Dsg4 (desmoglein 4): Dsg4<lah>/Dsg4<lah> PMID:8752833
- Tgfa (transforming growth factor alpha): Tgfa<wa1>/Tgfa<wa1>
- Sha (shaven): Sha/Sha<+>; Sha/Sha
- Liph (lipase H): Liph<tm1Aoki>/Liph<tm1Aoki> PMID:21857648
- Hephl1 (hephaestin-like 1): Hephl1<cw-thd>/Hephl1<cw-thd>
- Sgk3 (serum/glucocorticoid regulated kinase 3): Sgk3<ypc>/Sgk3<ypc> PMID:15871460; Sgk3<fz>/Sgk3<fz> PMID:14779004; Sgk3<fz-Mdf>/Sgk3<fz-Mdf> PMID:17914447; 2 more

Phenotype: wavy vibrissae
undulations or a sinusoidal shape of the stiff hairs that project from the face around the nose of most mammals, and which act as touch receptors
Identifier: MP:0001279
Synonyms: wavy contour hair; wavy sinus hair; wavy touch hair; wavy whiskers
Parent terms: is a abnormal vibrissa morphology
